Organism: Candida tropicalis MYA-3404
Source: Gene Ontology annotations
Aspect: molecular function
Evidence codes: IEA electronic annotation

Genes annotated directly (2):
- EBP1 (Ebp1p): enables, IEA
- CBP1 (Cbp1p): enables, IEA

Further genes annotated to more specific terms (3):
- CTRG_02171 (uncharacterized protein)
- CTRG_02606 (pleiotropic drug resistance family ABC transporter)
- POX18 (Pox18p)

GO term: steroid binding
Binding to a steroid, any of a large group of substances that have in common a ring system based on 1,2-cyclopentanoperhydrophenanthrene.
Identifier: GO:0005496
Parent terms: is a lipid binding
Child terms with annotated genes: sterol binding (2); estradiol binding (1); steroid hormone binding (1)
